Set: NKX2-5
Species: Homo sapiens
Database: Harmonizome dataset JASPAR Predicted Human Transcription Factor Targets 2025
Description: NK2 homeobox 5. This gene encodes a homeobox-containing transcription factor. This transcription factor functions in heart formation and development. Mutations in this gene cause atrial septal defect with atrioventricular conduction defect, and also tetralogy of Fallot, which are both heart malformation diseases. Mutations in this gene can also cause congenital hypothyroidism non-goitrous type 5, a non-autoimmune condition. Alternative splicing results in multiple transcript variants. [provided by RefSeq, Oct 2009] (NCBI Entrez Gene Database, 1482)
Link: https://ncbi.nlm.nih.gov/gene/1482
Set type: transcription factor
Association: target gene-transcription factor associations predicted using known transcription factor binding site motifs
Measurement: association by computational motif search

Genes (2500):
GYG2, OPN4, UBE2QL1, SEMA3G, MC5R, PLXNA4, H4C15, KRTAP10-11, PRR20E, CRLF2, DLGAP3, ADAMTS10, SLC39A13-AS1, NOL6, HNF1A, H3C7, CYP3A7-CYP3A51P, RBSN, IFIT2, CD5, MPZ, CDH15, KRTAP10-12, GIMAP6, PLEKHO2,
FBXL15, RANGRF, TMEM119, IL9R, KRTAP10-7, SFTPA2, CHGA, ARHGEF7, SEC11C, H2AC4, AADAC, GUCA1ANB-GUCA1A, DEFB119, ATG12, BAG1, CORO7-PAM16, KDELR2, CYP3A4, PRR23D2, CD200R1, KCNN4, TMPRSS4, ORM1, CFAP97D2, KRTAP10-10,
PTPRN2, ARHGAP39, CAMSAP3, GNG8, LGI2, TRIM50, FKBP6, ALPP, ZNF146, ARL17B, PPFIBP1, EPX, ALKBH8, WDR3, SREK1, ELOF1, ZNF627, WDR74, IAPP, SLC23A1, CHAF1A, ZNF630, AP3S1, CHMP5, MUC5AC,
METAP1, CAPN7, PLAUR, ADAMTS13, HMGCL, EPHX4, CFAP69, ANKLE1, PMPCB, MRPL13, MPP7, H2BC4, TMSB10, ARFIP1, SPRR2D, SOCS4, TRIM13, DUSP10, NOXRED1, GPR15LG, SPNS1, FXN, ZNF575, CHCHD6, HLA-G,
F9, HSF4, EXOSC8, LRRFIP2, PPIAL4E, MDGA2, HMGA2, SPDYE8, PAFAH1B3, BRIP1, NUF2, DCSTAMP, ATRIP, NKIRAS2, OR8G1, PLEKHA4, COL5A3, MAX, ORM2, PATE4, ZBED1, DHRSX, ZIK1, PRAMEF2, SH3TC2,
IL1RAPL1, LMNB2, ZNF382, FGD3, DLL3, BPIFA3, CAPN8, CDC7, CSDC2, NUDT16, FBXO42, SZRD1, PTPRA, RYBP, DECR1, ERMARD, DYNLT2, TMEM45A, TOMM5, PCM1, SH2D3C, CNKSR2, APBB2, SPRY3, INVS,
NCBP2L, KCNG4, H2AB2, PCDHA4, NTS, OR14L1, GOLT1A, PDPK1, ZNF674, FDX2, SEMG1, MT2A, TCN1, ATAD1, CLCF1, SLC25A28, MS4A4E, SSR3, GALNTL6, STOX1, EPHB3, PRAMEF26, SPG21, AEBP2, MLLT11,
USP17L8, CAV2, MED30, MED6, EDC3, ETV3L, SPANXA2, TMEM74, GNL3, ANO5, ZNF214, COA1, SLC6A13, CLEC6A, TSHR, SEPTIN14, PPY, ASDURF, APH1B, PSMD3, IQCF3, TRIM44, NFKB1, URB2, APOL6,
FBLL1, CLDN14, AKR1C8, CYB5R5, PCDHA6, SGK3, EZHIP, GMNN, ZBTB33, IL31RA, OR5BS1, ARMC8, TUBG2, LY9, YTHDC2, DHDDS, ALG10B, TEX11, GIMAP8, TRIM49D2, MYOCOS, BET1, L2HGDH, DMAC2L, SLK,
AP5M1, TAF1B, COPS3, ATAT1, SPO11, SP8, ZC3H15, DRD3, GDF5, MRPS6, MAP4K4, SRRM1, TAF7L, RARB, ARMCX3, TAGLN3, DRC9, CYB5D1, C3, RTEL1, S100PBP, SULT1A2, RSU1, ENDOV, RAB9B,
PRPF18, SERPIND1, SPINT4, PGAP1, ASGR2, CARNS1, GP5, PRR14, ZNF442, NHLRC3, STAMBPL1, PROC, SRFBP1, CDC73, CDH9, TMEM39B, DSPP, SCARA3, FAM32A, SLTM, ACR, FHIP1B, DYNC2I2, OGFOD2, COLEC11,
CARHSP1, TMEM214, LAPTM5, SCGB1D2, SEPHS2, PLEKHA7, NPM1, KIN, TRIM74, RIMBP2, SLC25A26, RPS6KA2, ALKBH6, THOC6, CRYGS, TCEANC2, LEMD1, GUF1, YIPF7, NDC1, RTL3, SULF2, TRPV5, ANKRD29, CCKAR,
PNPLA1, REELD1, FAM20C, CDC23, NR3C1, FCSK, DPPA2, OR4D11, CIMIP1, BPIFB2, GPR132, IQCN, TMEM204, DDX18, ZNF93, PRAMEF1, TAL2, NPIPB6, RP1L1, LRRC4C, DLC1, SPATA9, ULK4, PPIP5K2, GIN1,
SPEF1, DUSP14, FAM167A, KLRF2, PEMT, GPC3, NSUN6, ARL5B, ALPG, BUB1B-PAK6, ZNF850, KIF5A, ZNF345, P2RY8, B3GNT5, ZNF112, DEK, TINAGL1, H3-3A, AKNA, OR4D10, MSR1, PDE4D, TMPRSS11D, PON3,
DCBLD1, TOMM40L, OR4C15, KLRC1, SEMA3C, TGFBRAP1, COX15, PRUNE2, TP53RK, PRMT6, GASK1B, DPPA4, FCRLB, CNOT12, ZNF714, OR1L1, EEF1AKMT4-ECE2, ZNF780B, S100A7A, TRAPPC3L, RASGRP4, ERCC8, MYCBP2, RAPH1, KRR1,
PLPPR5, AKAP11, CRTC2, PTPRT, ARL4A, VAMP8, CNGA1, CDY2A, TEX50, HLA-DQB2, APCS, OR9G4, HSFY2, EIF3D, SPACA5, ZNF705B, COL14A1, SHISA5, NXT2, LAMP1, HSD17B3, VN1R4, CDYL, LAMA4, POC1B-GALNT4,
ZNF212, CTDSPL, IHO1, MYDGF, RNF11, CR2, DAPP1, SLAMF1, CCL27, KIF25, ZNF718, CLPP, ZNF98, SMAD9, MRPL15, SMIM15, BUB1B, TMEM165, USP17L3, USP17L2, INSIG2, OR5M1, LRRC17, DEUP1, TMEM101,
LY6E, BLOC1S3, DIAPH2, COQ9, CIAPIN1, PISD, HPSE2, PIGU, TRPC5, CC2D2A, ZFHX4, ZC3HAV1, DKK2, SPANXB1, SLC25A2, ZSCAN32, PLB1, BPHL, BANP, BEST4, KRT4, FDCSP, KBTBD2, CELA2B, SPANXN4,
PPP1R2C, MAVS, CACNA1D, ETV5, ASB14, BSPRY, KLK2, DAGLB, SMIM31, NT5M, FOLR2, RXYLT1, VIPR1, SAP30, HELLS, CFTR, ITPRID2, PECAM1, WFDC2, OR4F3, TAS2R3, AWAT2, PCDHB14, MIPEP, B3GLCT,
SLC6A4, KBTBD12, MMRN1, IZUMO1, PSMA3, LGR5, DCAF13, UBAP1L, GPX7, SMIM35, DAZAP2, GPSM2, AMY1C, AMY1A, SBK3, ABCA10, DNAJC5, BBS2, GANC, SPDYE18, MASTL, OR4A5, ZNF671, NLRP14, SLC24A4,
FMO1, COMMD10, UBL7, NBDY, ANKRD37, TCEA3, CLEC4G, CSPG5, PRDX5, IL33R, IL18R1, PGAM4, RBMY1D, F11R, RNF17, RPL15, ZNF280A, SYCP1, LDHD, SERPINH1, IQCK, ZNF521, PSEN2, OR2A7, GLYAT,
CFHR5, ELF3, SNIP1, SLC5A10, GABRG2, OR52H1, ZBTB35, PPP1R21, GYPE, MPHOSPH9, ASPSCR1, TTR, EEPD1, GABRB2, CNTLN, PLA2G7, OR5AL1, SAA2-SAA4, SAA2, ADD3, OR9G9, IFI27, RAD54L2, CLEC2A, OR2L8,
ACKR1, CRYL1, THOC1, SLC39A5, MPV17L, OR13G1, SLC35F1, LRRC52, BASP1, SLC16A9, TMEM129, CNTNAP4, OR5I1, ZKSCAN4, HELQ, CYTIP, CLK4, ZNF383, GYG1, ATXN7L3B, PITRM1, SRCIN1, MCM3, OR6K3, RTP2,
MYCT1, ZC3H12D, N4BP1, MRPS17, GLIPR1, TRMU, SPATA46, TMEM14C, GXYLT1, GRB7, GFM2, LSM10, CHI3L1, PCDHGB4, GFRAL, HINT1, RABL3, EDDM3B, LIAS, RPL9, SULT2A1, ZNF350, RCVRN, SLC25A15, JRK,
ZNF322, CKAP2, MLST8, SLC18A1, LHX8, ZNF75A, UBE2B, CDKL3, ADAP2, TEFM, PFKM, ABCA13, MBLAC1, RAB42, SUB1, CASP8AP2, DEPDC1B, TRAPPC6B, SDR42E1, MST1R, CD163L1, NAALADL2, TAF5L, CHRNB3, LMLN,
PRSS51, RBKS, SLAMF9, LYZL1, CCDC81, OR5A2, RNASE10, SUSD6, FANCG, RPRD2, LCE2B, DYNLT5, NPIPA5, PCDHA9, ARSH, OR2I1, ZNF705G, HNRNPD, CRYGB, SLC39A7, CHUK, NT5C1B-RDH14, ASMT, NXPE4, ACOX3,
GTF2IRD2B, RAB43, HMBOX1, INTS9, UNC93B1, MAPRE2, LRRC3B, RIBC1, MAGED4, TRIM51, ATG101, CCDC169-SOHLH2, MAGI1, GPNMB, HAVCR1, MED23, ENPP3, TARM1, STMN3, NRN1L, TOR3A, PRIM2, RAPGEF3, TRAPPC11, MSL3,
RWDD4, DNAI2, SPAG11A, MINPP1, UFL1, REG3G, MSH6, HERPUD2, DCLRE1A, MPP2, LPGAT1, GABRA2, PLEKHG7, MRPL41, OR1I1, OR5K4, ZBTB26, MSANTD3-TMEFF1, NPY4R2, CENPS-CORT, HERC6, POLK, TSHZ2, PCDHB16, RUNDC3B,
FAM114A2, MFAP3, SPCS1, IL1B, FAM227B, BTN3A1, CDH17, SCGB1C2, IL3RA, SLC35G6, MRPL4, RRM1, DIO2, TRIM22, PON1, OPCML, ERCC6L2, CD300LD, NLRP5, PPP1R9B, CNGA4, SLFN11, MRPS35, IBSP, HYPK,
HRNR, RNASEH2A, VPS33B, KRTAP12-2, OR2H2, APBA3, WDR75, MROH5, TLR8, APLP2, OR11H4, PPP3CA, FXYD6-FXYD2, ABCA12, ANAPC11, VCPIP1, ZNF461, PTPN1, IFNL1, CNMD, VIL1, FAM25G, LRIT3, INPP5J, XAGE3,
MRPS23, DCANP1, IER3IP1, MT4, UTP11, CFAP95, ITGAE, PANX3, TRAF1, CD209, PER1, TTLL10, AZIN2, PPM1M, ANKRD42-DT, LRRC74A, ANGEL1, XKR9, KIRREL2, LACTB2, SERPINA9, UGT2B17, AK1, HEXB, OR5T2,
PIGV, POU2F3, SLCO1B3, TUBB, IL9, CEACAM21, PPIP5K1, PLA2G1B, MON1B, POP7, TMEM41B, RRAS2, TNNI1, HMGB3, CUTA, CFAP45, ERICH5, NUDT19, PRSS23, CMPK2, VAMP7, NPRL2, MPPED2, DEDD2, TP53BP1,
DAPK2, LRRC10B, GRID2, GSTA1, TSFM, NCMAP, NEURL4, KRTAP20-2, CA4, TNFRSF13B, RPF2, SPATA24, GNPDA1, GLI4, KCNIP2, PDIA3, CCNB1IP1, RPL14, SLC39A3, CPA6, ZNF253, SHISAL2B, NUAK2, DHX30, TRMT9B,
POLI, ZNF571, RPL36, CNOT6L, UNC13B, VAMP5, EHD3, CAPN14, SLITRK4, FBXO40, MLH1, MIGA1, SCN8A, CLDN9, BCL11B, AACS, S100P, LAP3, CEP20, B3GNT6, CTAGE8, HOOK3, KRTAP19-6, TRPM1, SKAP2,
TNFRSF8, LGALS16, RNF8, RASL12, KBTBD13, ZNF92, LRRC37A3, GTF3C1, NPIPB7, LGMN, CCDC28B, CHRNB1, LY6G6F, LY6G6F-LY6G6D, UHMK1, PHYHIP, EFCAB10, LDB2, RNF128, FLAD1, KRTAP21-1, DEFB116, TRIM40, RAB3GAP1, NLRP1,
FKBP3, AIM2, ZNF519, MAGOHB, SLC25A21, SCN4A, EFCAB5, ZSCAN22, FREM1, ADO, BRDT, OR4F17, FFAR2, PTGDS, RNF212B, MTRF1, CRIPTO3, OR2L2, ASAH2, CD84, ALS2, CPHXL2, CALM2, RIPK3, WDR49,
MAML3, FNDC11, DDIT4L, SMIM20, PCDHGA11, MEDAG, OR51L1, RPS29, LRR1, PTPRQ, IGHMBP2, MRPL21, USP54, SLC26A3, OR2A2, NFAT5, PIF1, UXT, CCL18, RBM14-RBM4, GRAMD1C, PCDHB11, LORICRIN, PHGDH, ARHGAP28,
PDE1B, HSD17B4, SPRYD3, LGALS13, MT1A, PRAMEF6, OR4C13, ZNF492, GRAMD2B, OTULIN-DT, AOAH, PPP1R1B, CR1L, TMEM222, SPATA31G1, KLB, VPS4A, ZNF90, USP1, ZNF431, NPFFR1, TFDP2, ZNF529, PTPN13, ACSM2B,
ZNF486, MED28, ZNF275, ERLN, IFNK, ABCA8, DCHS1, SPDYC, CYP2S1, PTPRC, EMC1, SSH1, CHAMP1, MAGEE2, NTNG2, IL1A, KIF20B, SLC25A46, RASA3, AVPR2, GCLC, CHST4, SLC7A3, HTATIP2, PRH2,
FAM241A, MOB4, ANKS4B, UQCC6, CCNC, TCF7L2, ZNF790, SPOUT1, HLA-DOB, DEFB124, GALNT18, ATF3, HAUS5, DEFB126, CSF1R, GRIA1, UGT1A1, MNMIP1, SPTSSA, TVP23C-CDRT4, LRRC30, ACTR3, CRY2, TBCEL, MYO1A,
MTERF3, CFAP299, LINC02854, KRTDAP, ALKBH3, RPUSD2, NT5DC1, CCZ1B, P4HA3, STON1-GTF2A1L, RTRAF, SEC13, TERF2IP, WASH8P, OR1S1, GLT1D1, TFG, DTWD2, DDX56, INMT, STRADB, ZC3H11B, IFT74, SLCO1C1, OR8J2,
FATE1, SLC7A6OS, PRMT7, XPC, OR51D1, ADGRF5, RAB2B, ATP5MGL, NLRP13, MTHFD2L, ZNF324B, ZEB2, OR6N1, TCF25, TCEAL6, POLG2, MCF2, SUN3, GRID2IP, TAF4B, ZNF516, FAM91A1, SFSWAP, ZNF354A, ENPP6,
OR8D1, TAF7, GRIA4, AGO4, FANCD2, SCYL3, SSBP3, PEDS1, SLC22A25, POLD4, RTN4, A1CF, GCN1, ANKRD31, FSTL5, ZNG1C, ZNF213, KIAA0319, GGCX, IFI30, TCL1A, BYSL, MED20, TRIO, WIPI1,
ATP2B4, HAPSTR1, CPQ, NUDT12, PNKD, COLEC10, TRIM31, CENPH, WFDC8, BTLA, PTGES3, IER2, STX10, SUPT5H, TCEAL4, RPS16, CT47C1, ARHGEF6, SPTLC1, PCLAF, TTC24, NDUFA6, ZNF256, RBAK-RBAKDN, MMP12,
RNASE9, PCTP, TFCP2, SKA2, PRR11, TAFAZZIN, OR14A16, IL31, CEACAM20, MRPL20, STOML1, PML, SH3PXD2B, HSBP1, SELENOF, CFAP92, RAB6C, ANKRD36, AURKA, CSTF1, INO80, CT45A10, AP3M2, OR13A1, AMER2,
WBP2NL, EIF3G, POT1, RNF145, KRTAP5-2, MAP2K2, TRIM10, SLC6A18, FPR1, FBXO21, MEAK7, TAMALIN, CISD1, CMC4, SCN3A, OR2W1, METTL16, BLOC1S5, AIPL1, COPS6, AKNAD1, LAS1L, CMTR2, CLCC1, MBD5,
YLPM1, RPS4Y2, KRTAP20-4, CPNE6, OR7D2, MS4A18, SRRT, OR8K3, CIBAR1, PM20D1, AP1M2, SPACA9, PCNX4, PNPLA6, SNRPD2, TMEM161A, ZMAT2, UBN1, TASOR, COL6A5, PCIF1, REEP4, PRAMEF5, PLEKHM3, DLST,
H2AB1, HOGA1, ZNF566, KLRF1, XRCC5, GPRC5A, CSTF3, WNT5A, COA7, LELP1, SEC62, TENT2, ZNG1B, SRP54, TRAIP, AQP12A, PRAMEF15, PITX2, CYP4A22, CFAP97D1, TMEM139, VSIG8, ALG1, ZIM3, ANKRD30BL,
COQ10B, OVGP1, RHOXF1, ELP4, EPB41L4A, IMMP1L, OR5V1, HECTD3, PALLD, OR52I1, EIF2S3, PCDHB6, TAS2R38, ARHGAP19, SLC16A6, VANGL2, ATP5MC3, NCOA3, ETV1, GABRG1, OR14K1, PRR27, C2CD3, RAB30, CYLC1,
TMEM255A, CPB2, ST6GALNAC3, ZC3H13, CCDC60, TNIP3, EYA1, TRIM64, YIPF4, VPS35, ORC6, CXCL10, EMC7, PGBD4, SGSM1, DIS3, TFAP2D, PIBF1, GOLGA8B, RALGPS2, TTI1, RPRD1B, CBLL1, GPR88, CALB2,
SPACA1, GBP2, CABCOCO1, MRC1, GPR156, ZSCAN5A, TAFA2, FGA, WFDC1, ALPK3, TET2, SH3RF2, UNC45A, SLC1A3, ILF2, SAMD3, VIPR2, SAXO2, TMEM200A, EFL1, CRPPA, C1QB, TNRC6B, ASB11, PPFIA4,
RNF150, PDE1A, CALHM6, KCNE4, TANGO6, OR5H2, PABIR3, GTPBP1, CD86, TMEM144, IFNGR1, ZNF77, SCRN3, SCP2D1, SUCO, CIRSR, DPH6, TMEM168, AFF3, ARPC4-TTLL3, OR8D4, ANKH, CENPE, H4C7, SMIM18,
ASPN, NUGGC, PDILT, ZBTB22, INPP1, IFNB1, KCNJ13, ADAMTS12, UBLCP1, SPATA17, RBM27, SNW1, RCBTB1, KHDC4, NR2E3, ZNF692, DPP8, ARLN, ELMOD3, CNDP1, SLC2A14, CACNA1C, FOXO3B, ZNF223, LDHA,
RALGAPB, KIAA0408, CABLES1, IMPA2, MED21, CCT8L2, LRRC71, DCLK1, GLYATL2, KPNA5, SMOX, CRK, RRP15, TMEM176B, G3BP1, SPATA12, GTF2H3, CRKL, FICD, ACSM5, DNAJB6, PPP6R3, CLPTM1, RPLP0, SCARB1,
RRAS, PTGES, EIF2B1, PIGL, OR5H6, ZNF444, RPS9, RPL36A-HNRNPH2, ITPK1, EIF3B, BTK, RPL36A, OSGEPL1, SCN2A, RNF111, SLC27A2, NAMPT, SULT1E1, RCC2, NDUFAF5, ESF1, MAP4K2, KLC3, SPATA2, TNN,
ACSM1, ZNF669, LCE1B, SLAMF8, TUBGCP4, MROH9, MOK, NXF1, REPS1, PSMD12, TM7SF2, CGN, EMC3, MYO1E, USP50, HSD3B2, NIPSNAP2, QTRT2, F2RL2, SLAMF6, KRTAP24-1, FOXR2, OR11H7, EDRF1, LARS2,
ZNF577, ASB9, DES, WWTR1, FRA10AC1, FCRL6, RNF146, PA2G4, KLHL12, NXF2, PARP10, ADAD1, UCHL1, TECPR2, CINP, PNLIPRP1, CRYBB2, ZNF732, GBE1, UQCC1, SPA17, GCG, PNPO, SLC25A27, B3GNT4,
CYP39A1, SLC2A8, SLC25A32, OR4N4, OR4N4C, UGT2B11, CFHR3, OR1Q1, CHORDC1, OR6S1, USP13, MS4A1, RAB5B, UTP14A, DNAJA3, OR51E1, GPR107, DCTN6, ADAM18, SMC4, GALC, BTBD17, RC3H2, PMEPA1, ZNF649,
OR4C16, EMILIN2, PTGDR, LRTM1, DTYMK, ZNHIT6, OR5AU1, DYNLRB1, OR51Q1, ADAM20, PLSCR3, HOXB3, HOXB6, SETD4, KCNA2, DCX, H6PD, DDX20, THAP10, KIF7, ALOX15B, CCL7, LYST, TTC8, NAIP,
PROM1, H1-4, ZNF570, EXOSC1, ZDHHC16, GRAMD1B, RBM25, EML1, BPY2B, AHSG, BPY2, FAM43A, ZNF585B, CMKLR2, OR5AK2, ZNF250, LPCAT2, NOP2, SOSTDC1, VTA1, NVL, GSTCD, HSD11B1, MAP2K6, ZFP42,
PPP1R17, PTPRZ1, POLR2D, KCTD10, UBE3B, TMEM107, KIF24, ADGRL2, TGFB2, STK11, RAB39B, CHPT1, SLC48A1, ZNF608, IMPG1, ZC3H6, TNFSF4, FAM90A26, NCSTN, ZNF300, PRDM9, NUP98, PGAP2, OR6P1, SPATA4,
LRRC25, ADAMTSL1, PLEKHA6, NPIPB11, NPIPB12, MRPS18C, SLC25A53, OR8H1, RFTN2, ARMCX5-GPRASP2, KRI1, LAX1, DPH2, TTC14, OR9A2, COPS5, MBOAT4, FAM149A, CDKN2AIP, IL17RE, TSG101, SMOC1, CCIN, ZAR1L, TRIM49B,
TRIM49C, MAPK7, RASSF4, ATPAF1, ERVV-1, CYTH2, TTC36, AMPD2, MRO, ARHGAP8, SPATA31C1, SNU13, ELOC, GPT2, ATP1A4, DARS2, FLCN, TM9SF4, ALDH4A1, ORAI2, ARHGAP44, ALG3, SIRPD, RHOD, ZNF180,
MLPH, EEF1AKMT4, EFTUD2, DNAAF19, N4BP2, TBC1D3G, DUT-AS1, KCNF1, F8, PCDHB2, CAPN3, TNNT1, OLFML3, KLF8, TBPL1, TAF11L14, RAB27A, NSA2, ZNF132, ARL6IP6, KCNH8, CYP4B1, CUTC, PIGB, PIGBOS1,
GATA2, SMIM19, HDAC2, RNF13, MRS2, NDEL1, MAGED4B, C1QBP, OR51F1, DHRS2, RNASE6, EPS8, TRA2A, CPNE1, SNRPB, PROX1, EPCIP, MAPK6, GDPGP1, AVPI1, PIAS2, MICA, NAPSA, GAPDHS, L1TD1,
ABCB11, CRIPT, TRMT2B, DDX50, CBX1, HAUS4, IGSF22, TLE7, PLA2G4F, TRRAP, HEPACAM2, GTF2E2, SMARCE1, RGPD2, ARHGDIA, SLC25A16, MYH15, GPX3, UCMA, SMUG1, TIFAB, OR6F1, TGIF2, TTC27, NMRK1,
AKR1C1, CSF2RB, ANKRD46, NPIPB2, SLN, TMX4, EIF3F, SLC19A1, PVALB, HENMT1, COL4A5, IQCF5, ZNF526, SERPINE3, OR52M1, PHYH, ZNF891, SIRT4, MFAP5, RO60, MFSD12, LGALS9C, HKDC1, BCLAF1, NHLRC2,
FOXD4L5, SNX27, MYH16, PTPRM, PDE4C, RMND1, SLC10A4, DIPK2B, DCPH1, SLC31A2, ZFP37, SERHL2, CREB3L3, GSDMB, NOTCH2, SLC35E2B, DDX25, CCDC186, OR8B12, SLC13A1, PMM1, ZNF700, MRLN, CCDC51, SLC27A5,
PUS3, AKTIP, ZNF69, COL12A1, HARBI1, PBX2, PCYOX1, ADIG, MACROH2A2, SELENOV, CENPVL1, OR52N5, CCDC134, BEX2, TSPAN1, CRTAP, SULT1C4, CNN1, SLC5A4, ARF1, CAPN6, RILPL2, QRICH2, PUM3, DBX1,
DCUN1D5, KIF18A, TRPC1, FRMPD2, PLA2G4E, BIN2, MAST2, RNASE1, RPL30, WFS1, DDX11, ATP10B, MYADM, CDR2, TTLL4, RPP38, RBBP6, HEPHL1, AMELX, CLEC7A, LZTFL1, FAR1, MPPED1, NREP, DPYS,
EFNB1, RBM39, SF3B1, ACMSD, CD80, STX5, INO80C, ANKRD66, TMEM52B, CD2BP2, RIPOR2, PLA2G12A, CKAP5, TRPM3, CORIN, RAMP2, HSPBAP1, GOLGA7, PRPF38B, ABCD2, CCDC63, NRF1, CAPN2, RFPL4AL1, RFPL4A,
SMARCAD1, EDA, TMEM14A, TUBGCP3, USP7, MEA1, IRAG2, KPLCE, H2AP, TMEM160, PLTP, ANKRD30A, SEMA3B, NDUFV1, KLK14, EFHD1, SLC11A1, TMEM132E, MORC1, DGKA, GPR108, TRIP10, GNG14, PCDHGA12, AKAP7,
PCDHGA7, MRPL44, UPK1B, TIGD1, RPS6, NTRK2, CPA4, CERKL, NEUROD1, PRPF38A, HTATSF1, SH3BP1, STK26, PRPH2, IL10, USP17L1, USP17L4, ATP5F1C, KLHL13, RGS18, PCED1B, MAP2K5, MOGAT1, SERP1, LIPC,
RERE, DCN, MAPK13, PPIAL4D, AQR, SLC12A5, CACNG4, KHDC1L, PLEKHA8, PPIAL4H, CIMIP4, ARHGAP21, FUT3, TLR9, RNF121, TNFSF10, CNOT6, NR1D1, ACTR3B, TPBG, BTN3A3, RAB33B, SMLR1, PTGES2, PFKFB1,
VASP, DRAM2, AK5, DMAC1, SPTBN4, KRTAP13-4, GGTLC2, MBD4, MARCHF6, TRMT2A, TBC1D3I, FARSB, SUSD1, ZNF331, ACRV1, TMEM184B, ECHS1, PRPF31, STXBP2, OTOS, CEPT1, GPR6, PSMD10, STIM1, NLRP9,
APOA1, CNDP2, ATG4A, DSC3, BTN2A2, BRD1, SPATS2L, PARG, MAGEC2, LIPE, RAD51C, SYPL1, APLN, PPM1H, ESS2, CYP7A1, LMBRD2, CTSC, OR2M7, GORASP2, TMPRSS11A, OR7A5, CREB5, RBPJ, COL4A6,
OR7C1, NAPEPLD, EDDM3A, PTOV1, TMIGD1, FZR1, SPEM3, F12, SPACA4, SPACA3, PGAP3, WASL-DT, BSCL2, WFDC11, KCNJ6, PPP1R16B, GCNT1, ARL9, TPSB2, NODAL, CANX, ARHGEF2, MAF1, ECSIT, PLVAP,
ZNF597, TMEM98, SLC50A1, FAM162A, IFNL2, ZNF687, FAM47A, NIBAN2, ZNF723, MCTS2, TBC1D3E, NLRP10, CRLS1, STK24, GINS3, WDR45, MYO1H, OR2J3, BAZ2B, GTF2E1, REX1BD, MPHOSPH8, HHIPL2, NDNF, KLHL7,
S100A9, CDC50A, DDC, HAL, PXMP4, CCL4L2, TEKT3, USP17L21, VPS51, GPR19, RASGEF1C, SMIM1, PRAMEF20, USP17L19, TNFSF15, USP17L17, USP17L12, USP17L18, PEPD, XKRX, STING1, CATSPERH, SPPL3, ZBTB6, ZNF705D,
DRC11, SPINK5, ADGRE5, OR13H1, YPEL2, SLC67A1, SELENOS, TEX14, PAGE1, GLRX5, PHLDA3, CRIP3, PCDH1, BDP1, IGBP1C, OR5D14, MAP3K12, SUPT20HL1, TARBP2, OR4N2, MIER2, TSPAN6, DRC11L, LEO1, GMCL2,
SPMIP4, LAMC2, MICAL1, MALRD1, CTSH, ITCH, INSL3, XG, ADAM8, PRKACB, ACADVL, MAFF, B3GNT8, GPAA1, ASCC2, MUC6, ARFGAP2, ABCC6, RAB11FIP1, RANBP1, OAT, PPM1N, STXBP5L, MPIG6B, FBXO46,
OR10A5, NAB1, TAF2, EIF3C, PXDNL, ARHGAP18, ABCC10, ANO8, TPCN1, CECR2, ARMC6, SPINK1, OR10K1, DRC10, EPG5, RAB34, REXO1, CALD1, IBTK, AMOTL1, NEUROD2, MEPE, OR4D1, MUC16, ZNF816-ZNF321P,
BLVRB, DCAF17, MTERF1, EHBP1, ITGB7, EYA4, CYBA, DNAJC22, CKB, GRIK1, IL22RA1, CPLX2, CEP76, FRMPD3, MUSK, KDM1A, HSPA9, PYCR3, PPT1, IL4R, MRPL43, SNX19, MED10, MTBP, LSG1,
MFSD1, F2RL3, AQP4, PLGLB1, NPY, FAM110A, PLCH2, TNFSF14, PKD1L2, ABHD16A, SIGLECL1, ARHGEF39, ST20-MTHFS, PLPPR3, LRRN4, CDK2AP1, KLC4, PTPN22, TRIM54, CERS4, CHRM2, CDCP1, DUS1L, EXOC7, KISS1R,
CDK12, NMNAT2, SPDYE11, LCN10, JDP2, TIMELESS, CPNE2, MYBL2, IFT22, LGALS7B, RABEP1, FKRP, SPDYE17, CCR9, SPAG4, ILRUN, LOC107987479, SPDYE12, SPMAP1, MAGEC3, IL2, CEACAM6, CYCS, MRAS, MDC1,
TAF11L7, S100A1, PSMD2, SBDS, NDFIP2, YY2, TRH, TAAR9, ACAD10, SNX11, C6orf89, CXCL8, SSC4D, OBP2A, SHFL, KMT5C, GARS1, TNF, BNIPL, DAD1, CHMP4B, RHAG, TRPC7, CXCL5, RPS6KB2,
OR14I1, FGF1, SMYD5, IL26, RRP8, STAM2, ZCWPW2, ILK, MRPL37, SCGB1D1, SUSD5, PER2, ZNF780A, CD300E, CATSPERT, DPM3, ALAS1, DNM2, ZYG11A, ZNF80, MAP3K13, THUMPD1, LRRN4CL, CEP85L, CT45A8,
WNT1, OPALIN, PRSS37, XIRP1, ITM2C, ZNF823, AK8, KCNH2, BTBD16, ABCA1, CORO2B, OR4D9, VCY, FST, SULT1A1, SH2D5, EHD1, DEFB103B, TMA7, RHOXF2, PTPRU, SCIMP, DCAF1, IL27, OR2C1,
RBM23, MAPK1IP1L, EXOSC3, OR52W1, PRKCG, FGFBP2, SCAMP4, GOSR2, ZNHIT3, PANO1, TRIM36, H2AC19, AGFG2, MYLK3, TAS2R7, RAB38, ATG5, FAM174C, MTCL3, PLEKHF2, OR14A2, FOXJ2, DYDC2, FAF1, SIAE,
IFI44L, USP17L30, RFFL, USP17L28, USP17L22, USP17L23, USP17L20, PRSS58, USP17L5, USP17L29, USP17L26, USP17L27, USP17L24, USP17L25, VPS39, ZWILCH, PPARGC1A, BBC3, USP17L15, USP17L13, USP17L10, RPS17, TOX3, EIF1B, UBE3C,
ALDH9A1, GPR119, CLCA4, ZNF585A, ZBTB8B, ALDH1L1, SLC44A4, SLC22A11, RSKR, IZUMO2, NCF2, SARAF, LRIT1, FAM47E-STBD1, ZBTB5, SELENOI, SNRNP200, SP2, ZNF197, TRMT44, ANTKMT, NFKBIE, AP1M1, CD1E, UTP23,
SNORC, GGA2, FKBP10, CTSL, AQP3, MRPL49, ZNF385A, TBCK, AQP10, SLC34A3, SYMPK, KIF12, PRKX, MRPS34, ZNF557, NDUFA2, MBD3L3, GFRA3, P3H4, FAU, STMN1, SRARP, MMAB, TARS2, SPTB,
CUBN, USF1, SPINK7, PI16, OR2AT4, HPCA, AFAP1L2, TRIM43B, GALR3, ACTBL2, MED11, SLC4A9, MAP1LC3C, DPY19L3, SCAMP2, PRRC1, PWWP3A, CATSPER3, DEFB110, AGPAT5, SOAT2, H2BC12, ZNF595, MS4A2, CASP12,
ZGRF1, ABCC3, SLC9A4, CTAGE9, CTAGE6, EPOR, EDF1, ANXA8L1, COA6, HMGA1, RPL22L1, APOBEC3A_B, CDK5R2, RIPOR3, BHMT2, SAV1, MED13, PACSIN2, LYZ, OTC, NLRC4, LCE6A, NENF, PTCD1, RPGR,
UBE2T, LRRD1, MYL10, CSGALNACT2, ATP5MF, ATP5MF-PTCD1, PPIAP39, CHMP4C, ZW10, CTSK, OR4X2, FRRS1, IL17RB, GRHPR, RAET1E, PLIN2, UBTFL1, GALNTL5, IP6K1, BRS3, PIM3, OR4M2B, ETDB, MPG, MAGEB18,
ACKR5, FHOD1, BBOX1, NAGPA, ACSBG2, TEKT5, SEC14L2, RAD51D, FNDC8, ZFX, MCM5, GCDH, CHRNE, IFT140, PCDHGA10, EIF4B, CRAMP1, LHFPL7, ZP4, DEFB115, FUT7, MT1G, MAN2B1, AIRE, TMEM198,
CCL4, WDR83, FAM149B1, CDC42EP1, SLC6A20, TNP1, AP3M1, AQP8, NSUN7, SPAG1, NKTR, RPL17-C18orf32, RYR1, IFIT5, RASA4, CIB3, PSMA7, HOXB4, RAMP3, PER3, RASA4B, TMEM248, CRYAB, CCR3, ZNF606-AS1,
PRPS1L1, SPATC1, ZNF678, SLC51B, FUNDC1, LDLR, VEGFD, LTN1, RBM15, BOC, KIF5C, FKBP15, SLC31A1, CCDC152, TMEM182, TMX3, VCX, SLC35G2, CDC16, NCLN, CCDC102B, IQCF1, SYNGAP1, SLC67A2, FBXL22,
ANXA5, ZNF160, RELL1, UBA5, OR4A15, HMGCS1, TPGS1, RASSF7, ANKZF1, SLC39A2, ATG9A, IKBKE, ENPP7, TMEM203, NDOR1, AREL1, SSU72L3, SSU72L5, LRP5, AK9, CHGB, SPRR2A, PLSCR5, ELP5, CCL14,
SERINC2, CPSF4L, TMEM132D, FOXP1, GPBAR1, ERP44, ZNF14, ZBTB17, PGA3, CLDN16, FYB2, TMEM87B, PDZK1, RNF26, WNT10B, ZNF416, GPS1, WDR77, MRGPRX4, TRIB3, ZNF354C, RBM7, ATG13, ZNF221, CAPZA2
